M07E
Homo sapiens, Harmonizome dataset CCLE Cell Line Gene Expression Profiles

A subline of the M-07 human megakaryoblastic leukemia cell line. (BRENDA Tissue and Enzyme Source Ontology, BTO_0005248)

Set type: cell line
Association: gene-cell line associations by differential expression of gene across cell lines
Measurement: gene expression by microarray

High expression (458):
HBD, DHDH, ARL15, CBLL1, MAX, MEX3B, VAPA, MINPP1, MYOM1, ARMC8, REM2, MYLK4, RHAG, CRISP2, MLC1, PKLR, SLC12A6, GDF11, DHH, PPP3R1, APOL4, EEF2K, MIER2, CELF2, ZIM3,
SPIN4, CASP3, MIER1, GP9, CFAP161, TXN2, SLC39A3, SLC11A1, ZNF749, EIF3A, CXXC1P1, FAM89A, MED12L, GCM2, NME9, RBM41, SVOPL, ADD2, LTC4S, SPN, IMMT, ZNF792, SENP7, BMP2K, SP7,
PDZD8, FGFBP3, PCYT1B, SMARCC1, RNF130, LRRC18, EPX, KLRB1, IRX1, TRIM24, DNM3, GBGT1, IKZF4, SNX5, LIMS1, DIAPH1, BIN2, LDB1, PHF7, HPSE2, CNRIP1, RREB1, RAP2B, SOS1, CRISP3,
PRKN, LMBR1L, OGFOD1, AFG1L, ATP7B, CEPT1, ZBTB11, BTRC, ZNF175, ZSCAN22, KCNH2, TNKS2, GTSF1, RYR3, GP1BA, SYCP1, PIK3CB, NPL, CCDC169, KIT, GP6, RRN3P2, ZNF609, TXK, LAT,
LRRC7, SPTBN2, CTR9, ICAM4, CETP, TFRC, CD300C, KIF2A, FOXN2, KMT5A, HBB, COL6A5, HBBP1, CLEC1B, STAR, CARD9, GCSAML, XK, RCHY1, TTLL11, NLK, PTGDR2, NBAS, PRKCQ, ZMYND8,
ZNRF1, CDC14A, ZKSCAN3, CFAP210, HERC1, TNFRSF4, PHACTR4, TEX15, BMX, FHL3, GPR85, GBP5, CSF2RB, TPSAB1, CD33, PCCB, EFHC2, PYGM, ZNF641, PPOX, KEL, KDM6B, AHSP, TBXA2R, GYPE,
SIGLEC6, GYPB, STXBP5, KDM6A, MACO1, ZFPM1, ZNF587B, GLUL, EIF3D, NTRK1, ANK1, KCNK5, MATN1, USP15, ST3GAL2, MTHFR, PTP4A2, RGS9BP, TRIM6, CTSW, PCNP, YPEL4, EPB42, PLA2G6, TUBAL3,
ANKRD27, C16orf54, PHF6, ESYT1, E2F3, LCP2, DPP10, MPST, NDFIP1, GMPR, MMRN1, SNAP23, MTSS1, DPEP2, HNRNPLL, PRF1, TRAPPC6B, PNMT, CKM, OSM, ADAMTS14, H4C6, FXN, CD69, CCNG1,
B3GNT2, FRG1, KLF1, LRPPRC, PRKAR2B, SIGLEC17P, SLC40A1, GFI1B, MAN2A2, PSTPIP2, CLCN4, FCER1G, ST13, SMARCAD1, CEP57L1, TRIM33, GYS2, EXOC6, CMPK2, LAPTM5, ELOVL5, FCER1A, ANP32B, TAS2R4, WRNIP1,
DRAM2, MAST4, GSE1, SFPQ, GTF3C3, USP48, RFESD, STARD8, TUBB1, GYPA, ATP8B3, GPR171, CSRP3, BCLAF1, ERMAP, RIN3, CHRM5, TMEM164, SUPT20H, TRIM28, SLC10A7, SLC45A4, RIF1, CA1, MTHFD2,
HELB, PTBP3, MIR646HG, ADAT2, VRK3, TESPA1, ANGPTL6, CYRIB, RHCE, MYO1G, PLVAP, MYO18B, CRYBB1, RHEBL1, HEMGN, NOL8, LEPR, EPS15, PAK2, UBASH3A, TEC, FECH, FNIP1, HSH2D, PDE6G,
GATAD2A, MYL4, ITGA2B, ALAS2, ZNF770, LOC646214, COL23A1, ROBO2, TLK1, MRPL30, METAP2, ZNF766, HBG2, APOC1, DECR1, CD164, PIM1, LARP1, C6orf163, ADSL, SPTA1, MGA, MIDEAS, JAK2, STK26,
UROD, ZRANB3, NCF4, STAT5B, WT1-AS, CAB39, AKAP19, NIPSNAP3A, STAP1, PTGS1, CMTM5, DNAAF3, SENP6, RCL1, CLEC12A, PLD6, FLJ32955, ZFX, PCF11, RTF1, PRKX, FAM78A, PIK3R6, SLC10A4, FAR1,
ARHGEF2, DYNLT5, UBAC1, HHEX, PGBD2, OSBPL8, TAL1, ITGAM, TOP2B, GATA1, ELF1, ACSM1, TPST2, CCAR1, SLC25A38, UBXN10, CENPC, RAB33A, TOP1MT, JRK, ANKRD17, CD96, TRDC, MYCT1, ABCC4,
UBR3, ST3GAL1, TRPM7, GRB10, SAMSN1, UTS2, ADGRG3, ZNF696, FAM117A, KLHL8, WT1, ADAMTS3, CMBL, OSBPL3, HBS1L, TM6SF1, CISH, MLLT3, WBP1L, DDX17, SYCP2L, AMHR2, VPS37B, MYB, PLPPR3,
ZNF768, OPA1, ZNF549, CRYBA4, MOB3B, STRN, UBE2E1, BRWD3, STAT5A, MAZ, YOD1, EIF4E, IZUMO1, HNRNPF, SRSF3, KATNB1, CCL23, MYC, NCR3, COLQ, GATA2, USP24, TAF2, ACKR1, GPR146,
CCNJ, CFHR2, IARS1, SLC27A6, TRDN, MAPK8, NUP62CL, CHST11, KHK, LYL1, CHD4, REST, ACSBG1, MAGI1, CLEC4D, INKA1, NFATC3, PWAR5, MIGA2, STING1, MOB1B, ITM2A, AFG2A, ZNF784, NCOR1,
DCAF17, GRPEL2, ZBTB16, ZC3H4, ADAMTS19, ZNF254, EPB41, ZNF304, P2RY14, EIF3J, CDKN2AIP, DFFB, CDT1, BMP2, BTBD1, NDST3, HNRNPH1, ARID1A, ACSF3, CCSER1, N4BP2L2-IT2, P2RY12, KRT2, PPP2R2D, ZEB2,
HMBS, RYBP, LGALS12, IMPDH2, OBI1, GAPDHS, MTREX, IPO11

Low expression (249):
TMEM243, CPNE3, ZNF485, LINC00226, OSCP1, RAD23A, TUBG2, PDZD4, URGCP, HTRA4, PCNX1, SUCLG2, RNF213, VAV2, SETD7, DDIT4L, CNFN, DUSP15, DRC10, SEMA3E, CYP51A1, PELI3, TFEB, RNF150, RABAC1,
DUSP18, PARP12, LGMN, TNFRSF18, HOXA6, CLSTN1, SLC22A5, JUN, KLHL25, SNN, ECH1, CBARP, B3GNT1, SLC32A1, RMST, UBE2C, IMPA2, LPCAT1, GSTM5, PTS, KCNJ12, SLC38A4, ZPBP, TCEA2, ABHD6,
STXBP1, NPHP1, DNAJB2, FLNB-AS1, LY6G6E, RASL10A, SHTN1, TLDC2, PNLIPRP3, DOCK6, FAM3B, ATP6V0E2, CAMSAP2, PARD3, HEXIM2, SECTM1, MSMO1, TMEM106C, NAGS, ZNF662, FOXL1, CSMD1, AP1S3, MCMDC2, PRKCZ,
PPP1R1A, TUFT1, GRID2, DMRTA2, STMN2, KLHL31, LRP1, CAMK2D, FAM167B, BCL3, UBTD2, TGM4, RGS2, SALL4, MDGA1, TMEM121, PLEKHG4B, IGHV1-2, ADCY9, SLC36A4, KCNQ4, HABP4, PRND, CYP17A1, PHLDB3,
FAM241B, CIMAP1C, ARL4D, MTCH1, MTX3, MAP3K7CL, OXT, CBR1, EEPD1, PPP4R1L, FMNL2, HS6ST3, TSSK2, CRYBA1, TUB, APCS, PRM3, CASK, PGM1, LITAF, CYP2U1, IMPACT, PIAS3, DRC12, LIMD1,
IVL, C1orf122, PHLDA2, ADORA1, GDI1, ABHD17C, UNC13B, LOC100130452, SLC12A4, LRRTM1, AANAT, PNMA1, IDI2-AS1, GPR27, NAALADL1, PRODH, EPN2, LINC00619, PRB3, SAT2, ANXA2P1, MBD3L1, AKTIP, WFDC3, IQCK,
POU3F1, CCDC110, PHGDH, TTC39C, CNBD2, DYNLT3, PLAC1, ARHGEF25, CYGB, RBFOX2, BST1, TREML1, PDHX, CLBA1, SMCO4, ATP1A2, FGG, SLC26A11, RAB29, GSC, DOCK3, PCNX2, LPGAT1, ALX4, F7,
WFS1, SPMAP1, PTPN14, INSL6, AFF3, APBB1, LRRC4C, FGF6, ITM2C, SPRN, SPOCD1, APBB2, GPRIN1, ZNF514, NGEF, FARP2, OSER1, HCG26, MPP3, SLC12A2, CDKL5, LOC730098, ARHGEF10, NOTCH2, PLAC9,
GPR137, KLHL26, PRKAG2, KRT83, BMPR1A, NENF, CASKIN2, TBC1D16, PDE8A, ZC2HC1C, EPB41L2, CIB4, DUSP16, EPHA6, CHIT1, SNX7, DNASE2, TESK1, TRIM7, ALDH3A2, ARMH4, RELL1, VGLL1, TRIM14, SEZ6L2,
TSPAN9, BTG1, FBXO3, ENPP1, TLE6, CRYAB, TRIM47, IER5L, LOC100506358, RUSC2, TMEM205, CROCC, SBF2, LORICRIN, SMTN, ZFY-AS1, PECR, FGF12, ABTB2, GNB5, DGKH, B9D1, KCNH5, HSBP1L1
